Gene list: aggresome
Species: Homo sapiens
Database: Harmonizome dataset COMPARTMENTS Curated Protein Localization Evidence Scores
Description: An inclusion body formed by dynein-dependent retrograde transport of an aggregated protein on microtubules. (Gene Ontology, GO_0016235)
Set type: cellular component
Association: protein-cellular component associations by integrating evidence from manual literature curation
Measurement: association by literature curation

Genes (22):
- HSPA1B (heat shock protein family A (Hsp70) member 1B)
- RNF32 (ring finger protein 32)
- UBD (ubiquitin like modifier D)
- TRIM37 (tripartite motif containing 37)
- HSPA1A (heat shock protein family A (Hsp70) member 1A)
- MVB12A (multivesicular body subunit 12A)
- POLD1 (DNA polymerase delta 1, catalytic subunit)
- XRN2 (5'-3' exoribonuclease 2)
- PRKN (parkin RBR E3 ubiquitin protein ligase)
- TRIM66 (tripartite motif containing 66)
- CDH1 (cadherin 1)
- CCT8 (chaperonin containing TCP1 subunit 8)
- URB2 (URB2 ribosome biogenesis homolog)
- SYNE1 (spectrin repeat containing nuclear envelope protein 1)
- SYNE2 (spectrin repeat containing nuclear envelope protein 2)
- HDAC6 (histone deacetylase 6)
- SKP2 (S-phase kinase associated protein 2)
- DBF4B (DBF4B-CDC7 kinase regulatory subunit)
- GIT1 (GIT ArfGAP 1)
- CABIN1 (calcineurin binding protein 1)
- SQSTM1 (sequestosome 1)
- UCMA (upper zone of growth plate and cartilage matrix associated)
